# negative regulation of protein-containing complex assembly

Organism: Homo sapiens
Source: Harmonizome dataset GO Biological Process Annotations 2023
Set type: biological process
Association: gene-biological process associations from curated gene annotations
Measurement: association by literature curation

Any process that stops, prevents, or reduces the frequency, rate or extent of protein complex assembly. (Gene Ontology, GO_0031333)

Genes (60):
ANKRD27, ANKS1B, CARD8, CDC42, CLU, CPTP, CRYAB, CSNK1A1, DACT1, DDX3X, DKK1, EP300, FBXL2, GBA1, GSK3B, HDAC6, HMGB1, HSF1, HSPA5, HSPA8, IAPP, IFT54, IRGM, ISL1, JAM3,
KIF14, LCMT1, LDLRAD4, MEFV, NLRC3, NLRP2B, NOP53, OPRD1, PARK7, PEX5, PMEPA1, PPM1A, PRKCZ, PRRT2, PTGER4, PYDC1, PYDC2, PYDC5, RAF1, RIOK3, RPL13A, SMAD6, SORL1, SOST, SRC,
SVIP, TFIP11, THRA, TMC8, TREM2, TRIM11, TRIM31, ULK1, ZDHHC12, ZNF827

Link: http://amigo.geneontology.org/amigo/term/GO_0031333
